spiperone
Homo sapiens, DSigDB

Evidence: text mining of abstracts

Genes named with it (1):
- HTR4 (5-hydroxytryptamine receptor 4): PMID 20799027, 24892885, 23290148, 22814880, 24336234, 24336234
